KMS11
Homo sapiens, Harmonizome dataset DepMap CRISPR Gene Dependency

Plasma Cell Myeloma cell line (Cancer Dependency Map)

Link: https://depmap.org/portal/cell_line/ACH-000714
Set type: cell line
Association: gene-cell line associations by sensitivity of cell line to gene knockdown
Measurement: relative cell proliferation

Genes (825):
DIO1, APOA2, ZMYND11, CRIP2, COPS7B, MTA1, AFF1, TMEM121, FGFR3, TUT4, RASA2, CFAP141, SLC50A1, PLCG1, PRKD3, FCRL5, VRK2, SEMA4A, TCF4, IQGAP2, OR2AP1, SLC38A5, NTRK1, MAP3K12, ANKRD12,
TLNRD1, PDE1B, KDM7A, YIPF1, TMEM59, OR10J5, HUS1B, RELB, OR10P1, ZNF592, NAXE, GEM, INHBC, DGKA, OR6C1, CCDC81, ITLN2, OTUD7B, LCE3E, MNX1, ATP1A4, MAF, S100A8, MMP19, CCDC134,
SCAMP3, VSIG8, DCD, MEF2D, FCRL6, ADAMTS4, ORMDL2, DUSP23, CRIP1, SLAMF7, ARHGAP30, DCST2, HCN3, ENTREP3, SLC39A5, USP21, S100A16, TPM3, IKZF3, IRF2, ZYG11A, ATP8B2, ZNF740, IGSF9, KMT2E,
DNAJC14, PAWR, TMEM79, HSD17B6, CREB3L4, MATCAP2, NFKB1, LRP1, MTX1, TOMM40L, ITGA7, GBA1, RMDN3, PLEKHO1, ELL2, S100A4, S100A3, CHUK, NFKB2, PIM2, CACNB4, SUOX, RXFP4, RUNX3, PGLYRP3,
OSGIN1, AMHR2, YY1AP1, IKZF4, IKBKB, MTMR11, ZBTB38, MEF2A, FAABTP, CD1E, CA14, MIP, USF1, VANGL2, IGSF8, PBXIP1, SMAD7, CCM2, ADAM15, LDLRAD1, METTL25B, UBE2G1, ZNF800, ZBTB7B, SP7,
LRRC14B, ARID3B, FHOD3, ITGB7, POU2AF1, OR51E2, R3HDM2, ASPSCR1, ZNF142, TOX2, PRKCE, MYO1A, GLS2, DISP2, DDX39A, OR52N5, SMCO1, KIRREL1, LIX1L, TOR1B, ENPP6, CDHR1, KIF5A, NUDCD1, BCL2,
RAB3B, BOLA1, NAB2, AVIL, SYNGR3, MELK, SDF4, TOR1A, PHF13, LGALS2, TARBP2, ATAD3C, CD160, SNX25, CLDN6, ATP2C1, RARG, RAB40C, FLAD1, FARP1, INO80D, GABRD, NEK11, OR51V1, SDR9C7,
SMUG1, ZFAND2B, FLG2, HOXC9, MAP6, RPTN, OR13C3, SLC61A1, CCND2, OS9, LRSAM1, SERTAD2, CRABP2, KCNJ10, RUNX2, RIT1, BAZ2A, INSRR, AKAIN1, BAHD1, LACRT, FAM181B, ZFYVE9, CCNF, DDIT3,
SNX31, ZNF398, APOA4, GATAD2B, ZNF544, CSDC2, DCST1, CMPK2, HOXC11, NSUN2, PDXDC1, GNS, ETV3L, ING5, FAM219B, IRF4, TAC3, PPOX, SCP2, MATN2, CCDC127, PEAR1, TPSG1, SEC31A, HDAC1,
STK17B, TMUB1, PACS2, SMARCC2, GALNT5, OR4C6, TSPAN31, PPP3R1, B4GALNT4, C1orf56, FRS2, RBP7, RAB13, ARHGEF38, LGALSL, DENND4B, NPFF, CNPY2, RFX5, TMT1B, BDH1, ZNF385A, GPA33, OR10A2, TPSAB1,
FBXL14, TAGLN2, RGS22, OR9K2, MED16, KNSTRN, ACOT11, MIER3, HOXC12, ASTE1, HDGF, WDR90, CELF3, VPS13B, METTL8, TCHHL1, ARHGEF35, ODF2, EFNA3, BATF3, IVD, H2BC7, NR1I3, ECM1, BMI1,
ITGB1BP1, PKLR, NPR1, BNIPL, PYCR1, ARHGEF11, SUPT7L, ING2, TMEM67, SLAMF9, LCE3D, SLC16A14, PPP1R14D, STAT2, TLE3, ATF7, MSR1, PICALM, STAT6, ANO9, CREBBP, HOXC8, ATP5MC2, NKX6-1, SET,
PRAMEF20, CIART, H2AC21, SLC27A3, SELENBP1, PHC1, SND1, TUFT1, PDCD10, AQP10, SFMBT2, ARID3A, COL2A1, IFT70B, MED13, TMEM107, NME4, RNF13, RNF223, LRRC42, VAPA, TXNDC12, SUPT20H, CHRNB2, C1orf54,
GDPD4, LRRC58, LCE3C, IFNA2, JAG2, PLA2G12A, GLRX, ITGA10, ZBTB42, CLBA1, TNFAIP6, ADAMTSL4, MTA2, S100A14, PMEL, TAFA1, ACAP3, LCE4A, UBL3, S100A12, TMEM69, KDM5C, ARRDC5, PODN, ADD1,
DUSP22, MUC1, NHLRC4, UBE4B, PMS2, CFAP45, IFNA7, CD226, EFNA1, VAMP2, IL23A, STOX2, SREK1, IL22, SPNS3, OR52N4, BPIFB3, POLR3GL, ACTBL2, ALOX15, ZNF775, STAC3, CPD, CC2D1B, PPP1R1A,
KCTD14, RGS10, OR6C2, HOXC4, SLC16A1, S100A13, RHOBTB3, RAB11FIP3, LMO4, BORCS6, TGFBRAP1, TRPM2, DEDD, STK25, PGGHG, ITGAE, DEGS2, ME3, TMTC2, C8G, SPATA2L, THAP4, TRIM46, BRPF1, SUMO1,
TTC24, KIAA2013, ERMN, RUSC1, MZF1, LAMA2, SEC14L1, AKAP8, SLAMF6, ITGA5, S100A5, SENP1, ANXA9, MEI1, TRAP1, SIRT6, RAB11FIP5, DOT1L, SLC17A5, CTSS, TNFRSF4, GPR84, MTMR7, TMEM52, CBX3,
TCEANC2, PTPRB, FAM167A, PER3, ADGRV1, NRDC, PLEKHG5, ANKRD9, TSACC, PLCB2, NTF4, TBPL1, MBNL1, GALR1, SLC25A44, ALOX12B, RASA3, SNAP29, PIP4P2, GCHFR, ZNF554, RNF115, ANKLE1, CAMKK1, IFNA4,
PLEKHN1, RAB25, CGN, HOXC13, B4GALNT1, SPHK2, PADI4, STK32B, MYOM2, OR51I2, LYSMD1, AMZ1, MYADML2, NIT1, LTAP1, ZNF263, NUDT14, KPNA1, ASCC1, KIR2DL1, PSMB8, DLL4, TAF3, TMEM278, CHPF,
GPD2, TAF11, PRSS57, LRRC63, EPB41L1, ROCK1, TESPA1, CDA, DNAH3, KAT6A, STIM1, NFATC2IP, MED23, FCER1G, CRNN, ZNF276, CAVIN1, BLOC1S1, SPSB1, NABP2, PDP1, NUP210, S100A6, PROSER1, RPEL1,
CTSK, TCAF1, TNFRSF14, DNASE1, OR52E4, VPS39, C1orf35, DLK1, ABCA3, S100A2, LRRC10, EVPL, FURIN, TNFRSF12A, ACKR5, DDX19A, MAP2K6, IFT25, CBFB, DUS1L, TADA2B, OR5P2, LHFPL2, HSPA1L, S100A1,
NPEPL1, CLDN9, NCSTN, SEC23B, THBS3, C15orf62, FCRL1, OR10A3, DIP2A, SLC2A5, ZNF367, AOC1, KPTN, CCNO, PML, MYO7A, SAMD11, GLI1, PYM1, MIB2, TSC2, PARD6A, RPRD2, SRD5A1, PPP3CA,
CALHM2, GLIS1, DCAF8, FAM151A, BCL3, PRKAB2, GLS, CASS4, HORMAD1, AK2, PGAM2, ZNF581, RPUSD2, LRRC71, ECI2, KRTAP10-1, SLC52A3, PTGR3, STT3A, SH3BP4, CDCP2, KLHDC9, R3HDM1, NAT8, ACER3,
KCNJ9, CDC42SE1, ETV3, HAGHL, PGAP6, CHD5, PDZK1, KDM1A, NFKBIA, PARP14, KRTAP10-11, C6orf120, ACOT7, ECHDC2, IRF1, INSYN1, SMS, STIP1, CALCOCO1, NEU2, KRTAP13-4, IFT122, TSC1, UBAP2L, RHOV,
CSNK2A1, MYG1, BRPF3, NMUR1, ST6GALNAC4, RAB30, MYL12A, EED, SETD1B, SNX27, GDF11, WDR59, FADS6, ALDH18A1, KRTAP10-3, THRSP, ENSA, MOGAT3, HES6, OR1K1, PHLPP1, CCL13, FIZ1, CHST14, HOXC10,
L3MBTL3, EFNA4, ATP1B3, OTOP2, CAB39, ZC3HAV1, NT5C3B, MKLN1, OTOS, ZMYND8, C20orf202, SDK1, FOSB, DNAJB6, RDH5, IFITM2, OR52K2, OR6F1, NFKBIB, XPO4, IGF1R, DNAJC15, FAM43A, NPHP3, EHHADH,
GOLT1B, BSDC1, CTRB1, FGGY, PPIP5K1, EEIG1, AQP12B, SLC25A29, ACBD4, EML1, FAM174A, MIGA2, PTPRN, MGLL, SHE, KRTAP19-3, IL17F, ACSL1, MPG, ZNF783, LZIC, CNPPD1, KRIT1, RFNG, MMP23B,
CSAD, ARID4B, FBXW2, CYBC1, ASB13, CYSRT1, CCNL2, CCL24, TLR8, MLC1, GFOD2, INPP4A, PAPOLG, GPR153, AHSA1, GRB7, RHBDF1, KBTBD2, IFITM5, CD5L, OR13C4, PRCC, USP54, HAX1, MSRB3,
KRTAP13-3, PRUNE1, TDRD10, AGAP1, RNF5, PTGES3, HJV, ACSBG1, DHX29, TADA3, KRTCAP2, GDF6, SPATS1, VOPP1, LPO, FSBP, DGAT2, TIPE2, SUPT3H, LEMD3, FOXJ1, DMGDH, TAF13, WFIKKN1, METTL15,
MOAP1, SCAMP2, C1QA, SFR1, HAPLN2, API5, PCSK1, TRNP1, INSL4, CDK3, SCRT2, RPL39L, GCSH, CCNC, NTSR1, AMN, GPR132, MROH1, PIGM, CD84, CYTIP, STK11, BICRA, FAM91A1, GGT6,
MANEAL, GSTA1, OR52E2, TRPV6, CHAMP1, NKIRAS2, SPIN4, STMN3, MAEA, RUBCN, TTYH1, C9orf43, JPH2, OR4S1, NMNAT1, TRIM28, ASIC3, EEF1AKMT3, ZMYND15, MED25, PEX11B, CACHD1, CTDSP2, IGF2BP3, OXR1,
CYP27B1, FGFBP2, ATP1A2, CD63, ARID1A, PCDHB11, HNRNPA3, CEP55, RIDA, DHX40, A1BG, ZC3H14, RIIAD1, CYP4A22, EPB41, ZDHHC11, MCUR1, AQP6, VPS9D1, CSRNP1, SV2A, TAGAP, CARMIL2, NOX3, TAS1R1,
TRAF2, LCE1B, CASQ1, VIL1, ANKRD46, ROM1, C16orf90, WDR20, HEXA, MYO1D, MTX3, HOOK1, STYX, INSR, NFRKB, SLC9A3, PLEKHG4B, ELOVL2, HEATR3, SPTBN1, PPP6C, GPX7, OR9A4, THOC6, SPG7
